PD084935
Homo sapiens, Probes & Drugs

Targets (6):
- CDK5 (cyclin dependent kinase 5): biochemical pActivity 5.68
- CDK5R1 (cyclin dependent kinase 5 regulatory subunit 1): biochemical pActivity 5.68
- CLK1 (CDC like kinase 1): biochemical pActivity 7.38
- DYRK1A (dual specificity tyrosine phosphorylation regulated kinase 1A): biochemical pActivity 7.41
- GSK3-BETA: biochemical pActivity 5.4
- GSK3A (glycogen synthase kinase 3 alpha): biochemical pActivity 5.4
